Organism: Mus musculus
Source: Gene Ontology annotations
Aspect: molecular function
Evidence codes: IBA biological aspect of ancestor; IDA direct assay; IEA electronic annotation; ISO sequence orthology; ISS sequence or structural similarity

Genes annotated directly (1):
- Rpe (ribulose-5-phosphate-3-epimerase): enables, IDA (part of pentose-phosphate shunt; occurs in cytosol) PMID:5360673; IEA; ISS; IBA; 1 more

GO term: D-ribulose-phosphate 3-epimerase activity
Catalysis of the reaction: D-ribulose 5-phosphate = D-xylulose 5-phosphate.
Identifier: GO:0004750
Parent terms: is a racemase and epimerase activity, acting on carbohydrates and derivatives
